# limk2

Organism: Homo sapiens
Source: Harmonizome dataset GeneRIF Biological Term Annotations
Set type: biological term
Association: gene-biological term associations from literature-supported statements describing functions of genes
Measurement: association by literature curation

LIM domain kinase 2. There are approximately 40 known eukaryotic LIM proteins, so named for the LIM domains they contain. LIM domains are highly conserved cysteine-rich structures containing 2 zinc fingers. Although zinc fingers usually function by binding to DNA or RNA, the LIM motif probably mediates protein-protein interactions. LIM kinase-1 and LIM kinase-2 belong to a small subfamily with a unique combination of 2 N-terminal LIM motifs and a C-terminal protein kinase domain. The protein encoded by this gene is phosphorylated and activated by ROCK, a downstream effector of Rho, and the encoded protein, in turn, phosphorylates cofilin, inhibiting its actin-depolymerizing activity. It is thought that this pathway contributes to Rho-induced reorganization of the actin cytoskeleton. At least three transcript variants encoding different isoforms have been found for this gene. [provided by RefSeq, Jul 2008] (NCBI Entrez Gene Database, 3985)

Genes (8):
PRKCD, TPPP, AURKA, LIMK1, ROCK1, CCND1, CFL1, LIMK2
